# SP7 (Sp7 transcription factor)

Organism: Homo sapiens
Source: ChEA3, GTEx co-expression library
Content: the 300 genes whose expression follows the factor's most closely across GTEx samples

Co-expressed genes (300):
MMP13, IBSP, DMP1, GRID1, MYCNOS, IQCK, RASGRF2-AS1, OR2L2, PREX2, ELMO1, DMRT3, ULK2, WWOX, KATNAL2, C16orf46, C10orf90, CCDC88A, TMC7, SH3GL3, IGSF11, AZIN2, PTPRA, LRRCC1, RASGRF2, LRRC8C-DT,
CASC2, GNL1, TCFL5, SPECC1, DNAJC18, PRR18, SPRED1, UPF3A, ARHGAP33, CNP, CYB5D2, GFRAL, SPAG9, HDAC2-AS2, STMN1, LINC01142, LGI3, BDNF-AS, GIT1, PLEKHH1, HDGFL3, FAM178B, MYCN, KCNIP3, SBF1,
DDHD2, ELAPOR2, ADD3, LINC01102, FBXO36, AHI1-DT, MARCKSL1, ABCA2, TTYH2, PJA1, FAHD2CP, GPM6B, SPARC, WDR48, LINC00609, ZNF536, PCYT1B, ZEB2, IL1RAPL1, SEPTIN7, PTK2, NKAIN2, BMP7, ARHGAP39, CCDC85A,
SH3TC2, SOX8, FMNL2, NTRK2, LINC00639, CILP2, TRAM1L1, SLC39A10, SYN3, QKI, KLHL32, LYRM9, SEC14L5, SLITRK2, DOCK3, COL9A3, LANCL1, SLC4A5, ADGRL3, HABP4, SLC48A1, ADORA1, SEPTIN8, STMN4, CHCHD6,
GPR37, RUFY3, FBH1, LRRC34, FEZ1, CPNE2, C12orf76, TRIM2, MGAT4C, LANCL2, DRC11, AMZ2P1, LINC01630, PLAAT3, ARHGAP20, DPP9, LRP1B, PEX5L, MVB12B, LINC01608, LZTS1, KCNMB4, ZNF610, BGLAP, TBCB,
OMG, ZMAT4, LRRC8B, PPP2R2B, TMEFF1, EPS15, KCNQ1DN, ABHD12, SLAIN1, IBA57-DT, ARAF, GPRC5B, PAAF1, LHPP, TCEA2, MAG, QTMAN, FAM120A, CALM2, B3GAT1, KIF6, LLGL1, DNAL1, PLP1, ZNF480,
PLCG1-AS1, PDE8B, DTNB, LINC03122, CNTN2, FYN, NEK11, PBDC1, MRPL11, ENOPH1, CSMD1, SERINC1, ATP8A1, PHLDB1, TP53TG5, TTLL9, LINC01103, DGKI, TMEM144, SPAG16, HDAC11, ZCCHC17, ANKS1B, MMADHC, EVI5L,
PEA15, POU3F2, CABCOCO1, S100B, TMEM131, TRMT2B, ZNF114, AP3M2, LMCD1-AS1, MRPS2, CDK19, APLP1, NLGN3, PLEKHB1, RBM11, MTURN, CFAP36, PLA2G6, VXN, MAGI2, TMEM235, MBP, RGP1, ZDHHC7, PDE6B,
DLST, FAM228B, CLU, TMEM151A, AMER2, RHPN1, HEPACAM, NME5, PSRC1, LRRC37A3, HAPLN2, ANAPC16, PACS2, CNOT11, DDX25, OLIG2, CCDC148, ATAT1, ASRGL1, INTS5, RFTN2, PCDH9, KCTD13, CADM4, MDGA2,
RAP1GDS1, THOC6, DERL1, HDHD5, SPTBN1, KCNJ10, C6orf47, SLC35A5, DPYSL2, MEGF10, CCDC82, STK32C, ERMN, GPR62, NKX6-2, EHMT2, SORCS2, LRRC4C, PHACTR3, NEBL-AS1, NEK3, RNF170, CLDND1, BBS5, CHKA,
RND2, COL20A1, CCDC92, NORAD, OPALIN, ASPNAT, SALL1, YWHAE, LRRC63, AGPAT4, LINC01299, SPOCK3, SH3TC2-DT, PALM, SECISBP2L, GRM3, RCBTB1, FAM168A, APBB2, DLG2, TNPO2, SEPTIN2, TRAF7, FAM171A1, SLC25A3,
PXK, PAFAH1B2, CSGALNACT1, PDXK, NCAM2, SRPK2, CEP170, GAL3ST1, LINC01431, WDFY3-AS2, WASF3, MMD2, SLC24A2, KHDRBS3, PPEF1, TMOD2, LINC02226, BHLHE41, PPFIA2, ZFP90, ASPA, RAP2A, PHLPP1, AP2B1, LINC02473
